Organism: Homo sapiens
Source: Enrichr library Virus-Host PPI P-HIPSTer 2020
Set type: human proteins that interact, or are predicted to interact, with a virus or viral protein
Resource: http://phipster.org/

Genes (356):
CDK1, ADAP1, POTED, ANKRD36B, BARD1, MELK, MAPK15, ASB7, CASP9, TNKS2, POTEF, ESPNL, TRPC4, ASB6, TUBB2B, ASB5, CDK2, YWHAB, INVS, EZR, SLF1, STK24, ANKRD20A8P, ANKRD33, HECTD1,
ANKLE1, ANKRD34A, STAT3, CTTNBP2, CASP7, PSMC1, BCL3, ACAP2, ANKRA2, SHANK1, KANK4, CDKN2C, CLPB, PAK2, CDK11B, ABTB3, TNNI3K, CCDC87, GLS2, YWHAE, POTEB2, NFKBID, PLK2, ANKRD44, ANKRD12,
OSBPL1A, ANKRD39, ANKS1A, TNKS, PRKACA, Q5T2P9, HSPA5, GABPB1, NFKB2, GSK3A, ANKRD49, MINK1, SKP1, ETS2, ANKRD30B, TUBA8, YWHAH, ANKRD29, CSNK2A1, GLS, ANKRD66, ANKEF1, TUBB4B, CDK4, ANKRD13C,
PRKY, HIPK4, EHMT1, CDKN2A, ANKRD36C, ERBB4, PLK1, STAT1, LRRK2, ACAP3, NRARP, RHOG, ANKRD52, ANKRD6, NFKBIA, NLK, ASB18, KANK2, CASP3, ASB14, IBTK, ANKRD24, CDKN2B, RIPK4, ANKRD40,
ASPG, ANKRD1, CASP2, GIT2, ANKRD46, ERBB2, ANK3, YWHAZ, ANKFN1, TUBB8, SNCAIP, ETV5, ANKRD17, CASP4, CDK6, ABTB1, PPP1R12B, ASZ1, ANKS1B, ANKRD22, RELA, TRPA1, POTEI, NOTCH3, AKT1,
ANKDD1B, ANKIB1, ANKRD34B, ANKZF1, DGKI, ASB3, ANKRD20A1, MAPK1, CASP8, POTEE, BCOR, ANKRD13B, CLIP3, CDKN2D, TAP2, TUBA3C, CALM1, STK25, ANKRD33B, AGAP7P, ASB13, PRKCA, YWHAG, Q5SRD3, NUDT12,
ANKRD65, DAPK1, AGAP11, TUBA4B, FEM1A, ZDHHC13, ASB16, PSMD10, ANKRD50, FANK1, ANKFY1, RB1, AGAP2, PRKCQ, SUMO2, PPP1R12C, AGAP1, PSMD4, ANKRD23, TRIM28, ANKRD55, ASB1, ASB15, A8MQB9, GRK1,
ACAP1, ABTB2, GABPB2, TRPV6, UBC, PPP1R12A, RBPJ, MTPN, ANKK1, POTEJ, ANK1, MAPK3, PLA2G6, ANKAR, ANKRD20A2P, ARHGEF28, A8MYG8, MAST1, CDKL3, DZANK1, HACE1, USH1G, ASB8, TANC2, ANKRD61,
ANKRD20A3P, NFKBIZ, ASAP1, SRC, PPP1CA, AGAP5, ANKRD2, NOTCH4, LRRK1, RHOC, TRANK1, TUBB4A, ILK, ASB9, ANKRD42, FEM1B, TP53, RELB, ATM, NOTCH2, ARAP1, TRPC1, PPP1R16B, ANKRD11, ANKRD19P,
ASB10, PPP1R13B, ANKRD37, SQSTM1, CDK11A, POTEH, ANKRD31, ANKRD60, TERF1, ANKRD18B, MAPK14, GSK3B, NFKB1, OSTF1, TONSL, POTEB, CASKIN2, PPP1R27, RPS3, YWHAQ, MPHOSPH8, HSPA4, RAI14, TRPV5, ANKRD36,
MAPK4, CAMTA1, ANKRD20A4P, GRB2, MAPK8, ELK3, POTEG, TUBA1A, TEX14, SMAP2, KANK1, ANKDD1A, ANKRD7, RPL13, EGFR, ANKMY2, ESPN, NOTCH1, NFKBIB, APP, MIB2, AGAP4, ANKMY1, GPANK1, UACA,
PPP1R16A, STX2, ANKRD35, EHMT2, AGAP3, ACBD6, ANKHD1, TANC1, ANKRD54, ANKLE2, NFATC2, PAK1, DGKZ, ANKS6, REL, PRKAA1, ASB4, ANKRD30A, ANKRD26P1, TARS1, ANKRD18A, KIDINS220, SOWAHC, PRKACB, MYO16,
ANKS3, ANKRD53, ERBB3, CASKIN1, FEM1C, TUBB, ANKRD28, PRICKLE1, CAMTA2, PRKCI, CLIP4, TRPC5, POTEC, ANKRD63, PRKCD, ASB2, UBD, ASB12, ANKRD34C, TUBB2A, PRICKLE2, BCORL1, NFKBIE, ANKRD9, ANK2,
TUBA1C, RAC3, PXN, FN1, POTEM, TUBA3E, CDKL1, ANKRD16, ASB11, KANK3, PPP1CC, ANKRD10, ANKRD27, SOWAHD, PDPK2P, ANKRD13A, SHANK3, ESR1, MIB1, ANKRD30BL, TUBB6, BRCA1, ANKRD20A5P, ANKRD26, TRPC7,
POTEA, TUBA1B, ZDHHC17, ANKS4B, ANKRD62, RNASEL

Gene set: Monkeypox virus Zaire-96-I-16 ankyrin-like protein (gene: D1L)
